Compound: PD243775
Species: Homo sapiens
Database: Probes & Drugs

Targets (6):
- ALDH1A1 (aldehyde dehydrogenase 1 family member A1): biochemical pActivity 4.6
- KDM4E (lysine demethylase 4E): biochemical pActivity 4.45
- LMNA (lamin A/C): biochemical pActivity 6.1
- MAPT (microtubule associated protein tau): biochemical pActivity 4.8
- PTBP1 (polypyrimidine tract binding protein 1): biochemical pActivity 5.0
- SMN1 (survival of motor neuron 1, telomeric): biochemical pActivity 5.6
